uterine adenocarcinoma cell
Homo sapiens, TISSUES (Jensen lab), knowledge channel; confidence from 1 to 5

The most common form of endometrial carcinoma, containing tumor cells differentiated into glandular tissue with little or no stroma.

Identifier: BTO:0000658
Parent terms: is a uterine cancer cell; is a adenocarcinoma cell
Aspect: BrendaTissueOBO

Genes annotated directly: confidence 4, UniProtKB-RC (46):
DDX21, TMEM135, KRT80, PPIP5K1, RBM48, SLBP, EXOSC2, HAX1, LZTFL1, URGCP, SLC46A3, CHAF1A, EBAG9, SIKE1, FBLIM1, THEMIS2, CTC1, OXA1L, HAUS3, TMTC4, RAB13, NCOR2, RPGRIP1L, UTP25, IKZF5,
ZNF324B, COL28A1, MICALL1, SF3A3, CES2, MT-CO3, PI15, ZFYVE26, MUC21, ZNF664, TMEM63B, UBE3B, TNFRSF14, NDUFAF7, STEAP3, PCGF5, PSMB5, AHNAK2, SLC12A8, MT-CO2, CRISPLD1
